Setophaga pinus: curated Gene Ontology annotations
Source: UniProt-GOA
Evidence codes: ISS sequence or structural similarity

mitochondrial inner membrane (cellular component, GO:0005743)
- MT-CYB (Cytochrome b): located in, ISS
